Organism: Homo sapiens
Source: Comparative Toxicogenomics Database

Marker or mechanism genes (11):
- ATM (ATM serine/threonine kinase): PMID 24413734
- B2M (beta-2-microglobulin): PMID 24413734
- CD28 (CD28 molecule): PMID 26192916
- CD58 (CD58 molecule): PMID 24413734
- DNMT3A (DNA methyltransferase 3 alpha): PMID 24413734, 24413737
- FYN (FYN proto-oncogene, Src family tyrosine kinase): PMID 24413734
- IDH2 (isocitrate dehydrogenase (NADP(+)) 2): PMID 24413734, 24413737
- NECTIN2 (nectin cell adhesion molecule 2): PMID 28659334
- RHOA (ras homolog family member A): PMID 24413734, 24413737
- TET2 (tet methylcytosine dioxygenase 2): PMID 24413734, 24413737
- TNFSF8 (TNF superfamily member 8): PMID 9058727

Disease: Lymphoma, T-Cell, Peripheral
Identifier: MESH:D016411
